fumarate hydratase activity
Pseudomonas aeruginosa PAO1, Gene Ontology annotations

Catalysis of the reaction: (S)-malate = fumarate + H2O.

Identifier: GO:0004333
Parent terms: is a hydro-lyase activity
Aspect: molecular function
Evidence codes: EXP inferred from experiment; IBA biological aspect of ancestor; IDA direct assay; IEA electronic annotation

Genes annotated directly (3):
- fumC1 (fumarate hydratase): enables, IEA; IBA
- fumC2 (fumarate hydratase): enables, EXP PMID:8806672; IDA PMID:9045798; IEA
- PA4333 (fumarase): enables, IEA
